# L-glutamine transmembrane transporter activity

Organism: Homo sapiens
Source: miEAA, miRPathDB GO Molecular function mature

microRNAs (5):
hsa-let-7b-5p, hsa-miR-29a-5p, hsa-miR-3920, hsa-miR-4731-3p, hsa-miR-4801
